MBD4 (methyl-CpG binding domain 4, DNA glycosylase)
Homo sapiens, ChEA3 tissue library, innate immunity

Content: genes co-expressed with the factor in samples of this tissue

Co-expressed genes (300):
PLEKHO2 ENG TWF2 MERTK CALHM2 SLC36A1 SLC16A3 SETD3 FAM78A LACC1 GAS2L1 ARL11 IFFO1 GPR65 COLGALT1 PHC2 CMKLR1 TPD52L2 SUMO3 SH3BP1 GGA1 CMTM3 MAFB ARRB2 P2RY11
SCAMP2 SFXN3 DOK3 SPI1 PLEK2 ADAP2 CSRP1 UBTD1 TRIM47 CTDSP1 GRB2 MKNK1 SH3TC1 DOK1 FAM151A GAL3ST4 PPM1M SMAD6 RNF135 SLC39A1 C5AR1 RXRA TFE3 EEPD1 LYPLA2
TRAPPC14 MAP1S TGFBI UBAC1 SIGLEC9 ARPC1B ANKH IFNGR2 USP4 PHF23 MFSD1 GPX1 PTPN6 IER5L EXOC3 PLXND1 C3orf62 DAGLB ARPC4 ATOSB FERMT3 HCLS1 ARPC3 PLA2G15 HAVCR2
SPG21 IFI30 IFT122 PFN1 HNMT TPBGL CARD19 ADORA3 SASH3 ARHGAP30 C3AR1 TMEM86A ITGB5 MYO1F HM13 ABHD17A CD14 ATG7 LAPTM5 ATP6V0A1 NCF4 TM6SF1 TATDN2 DRAM2 CERS2
GBGT1 TADA3 RAB1B PHAF1 ACTR1A RAB5C ATP6V0E1 RNF166 LHFPL2 CLEC5A UBL4A PRELID3A ARHGDIB FAM20C PACSIN2 ZNF768 GPR68 MRPL34 FADD CTSH KIFC3 CAMK1 CHPF2 LYL1 RAB31
CTSB DBNDD2 NPL KCNAB2 RGS19 ARPC2 ILK DNAJC5 SNX12 BRI3 TPRG1L FAT2 GNAI2 WDR91 TFEB NCKAP5L TMED9 SLC7A7 GNA12 ULK3 TMEM87B CAPG HTRA1 CYP1B1 MAEA
IL10RB TSPAN15 M6PR TMEM138 DNASE2 SLC11A1 PLIN3 APMAP PDXK WDR81 SLCO2B1 RIN3 WIPI2 AC090505.5 PHETA1 KLHL26 SLC35F6 LMNA ORAI3 LMTK1 TMEM250 GPSM3 IFNGR1 TUBA1C PRR13
SLC66A1 KIAA2013 PLD2 LYPLAL1 PPP1R12C NECTIN4 CLN8 SLC8B1 ZBTB7B CORO1B CFL1 FMNL1 AKR1A1 LRRC25 ANKRD13D ENTR1 AP1B1 DEF6 ZDHHC7 CACNA2D4 GASK1B ABI3 SRA1 RNPEPL1 DELE1
SLAMF8 CAPZB SGPL1 FPR3 CD163 C8orf58 GRK2 KCNE3 FCER1G RCBTB2 RAB3IL1 DEDD2 GBA1 WBP1L SLC68A1 RP11-326A19.5 SEMA4A DNASE1L1 TCIRG1 GLMP KREMEN2 AP2S1 TNFRSF12A COPS7A ABHD12
ATP6V0B INO80E NOP10 ACOT11 CLCN7 ME2 CCR1 LYSET SLC23A2 RGS10 HS3ST1 NIBAN2 ARRDC2 TMEM165 ARAP1 GNPDA1 DEF8 HDAC3 LAPTM4A NISCH PLPBP ST3GAL5 RAB5IF EVI2A RPSAP22
RNF126P1 ATP6V0D1 CPT2 LGALS1 TSHZ3 MPP1 ZYX FUCA2 LGI2 JTB PGAP6 METTL17 CSF1R TMEM51 GRK6 SLC3A2 GALE KIAA0930 TANGO2 NEU1 IKBKE ABHD16B STX1A SLC10A3 CD180
HOMER3 HS1BP3 TREML1 CSK PSMC2 MAN2B1 EHBP1L1 GMPR2 TCTA INKA2 C15orf62 RAP1A ESRRA ALDH16A1 CHST13 PDLIM7 COMMD9 WAS CCDC9B CXXC5 CD81 NDUFA8 SLC25A19 EIF4E2 PACC1
